Compound: PD230182
Species: Homo sapiens
Database: Probes & Drugs

Targets (6):
- RORC (RAR related orphan receptor C): biochemical pActivity 6.6
- SMN1 (survival of motor neuron 1, telomeric): biochemical pActivity 5.45
- RAB9A (RAB9A, member RAS oncogene family): biochemical pActivity 5.6
- AMPC: biochemical pActivity 4.0
- LMNA (lamin A/C): biochemical pActivity 5.85
- NPC1 (NPC intracellular cholesterol transporter 1): biochemical pActivity 5.65
